Phenotype: multiflagellated sperm
Species: Mus musculus
Database: Mouse Genome Informatics, Mammalian Phenotype annotations of single-gene genotypes
Description: presence of more than one sperm flagellum, displaying either one common origin from the sperm head or multiple origins from the same sperm head
Identifier: MP:0009839
Synonyms: multi-flagellate sperm; multi-flagellated sperm; multi-tailed sperm; multiflagellate sperm; multiple sperm flagella; multiple sperm tails
Parent terms: is a abnormal sperm flagellum morphology
Child terms with annotated genes: biflagellated sperm (3)

Genes whose perturbation gives this phenotype (10):
- Spem2 (SPEM family member 2): Spem2<em1Smoc>/Spem2<em1Smoc> PMID:38421455
- Prss50 (serine protease 50): Prss50<em1Cajj>/Prss50<em1Cajj> PMID:33913480
- Dpy19l2 (dpy-19 like 2): Dpy19l2<tm1Lex>/Dpy19l2<tm1Lex> PMID:22764053
- Gmcl1 (germ cell-less, spermatogenesis associated 1): Gmcl1<tm1Nkn>/Gmcl1<tm1Nkn> PMID:12556490; Gmcl1<Gt(OST6847)Lex>/Gmcl1<Gt(OST6847)Lex> PMID:12556490
- Cep78 (centrosomal protein 78): Cep78<em1Xjg>/Cep78<em1Xjg> PMID:36756949
- Ppp1cc (protein phosphatase 1 catalytic subunit gamma): Ppp1cc<tm1Var>/Ppp1cc<tm1Var> PMID:12606345
- Dynlt2a1 (dynein light chain Tctex-type 2A1): Dynlt2a1<tm1June>/Dynlt2a1<tm1June> PMID:19778998
- Ing2 (inhibitor of growth family, member 2): Ing2<tm1.1Ccha>/Ing2<tm1.1Ccha> PMID:21124965
- Agfg1 (ArfGAP with FG repeats 1): Agfg1<tm1Jvd>/Agfg1<tm1Jvd> PMID:15705627
- Cadm1 (cell adhesion molecule 1): Cadm1<tm1Mrkm>/Cadm1<tm1Mrkm> PMID:16612000

Further genes annotated to more specific terms (3):
Baz1a, Neurl1a, Pla2g3
